Purine metabolism
Mus musculus, PANTHER Pathway, Enrichment Map gene sets

Identifier: P02769
Note: members projected from human orthologs

Genes (4):
- Gda (guanine deaminase)
- Ampd3 (adenosine monophosphate deaminase 3)
- Nt5e (5' nucleotidase, ecto)
- Xdh (xanthine dehydrogenase)
